Gene list: Xanthomatosis
Species: Homo sapiens
Database: Harmonizome dataset DISEASES Text-mining Gene-Disease Association Evidence Scores 2025
Description: A lipid storage disease that is characterized by the desposition of yellowish cholesterol-rich material in tendons or other body parts. (Human Disease Ontology, DOID_3345)
Set type: disease
Association: gene-disease associations from automated text-mining of biomedical literature
Measurement: association by text-mining

Genes (235):
CYP27A1, CYP7B1, CYP7A1, ABCG8, ABCG5, CYP46A1, APOB, CYP39A1, HSD3B7, NSDHL, LIPA, HMGCR, CYP8B1, SPG11, LDLRAP1, AKR1D1, CD68, NPC1, NPC2, LDLR, SPG7, POLG, APOE, FDX1, DHCR7,
CH25H, PCSK9, NR1H4, BAAT, SPAST, GPR183, MTTP, GALC, NPC1L1, ACOX2, APOA1, TTPA, SACS, LPL, APTX, ABCA1, FXN, ABCB11, SMPD1, GBA2, EBP, XPR1, NR1I2, ATXN7, SOAT1,
AARS2, CRYBA1, PPIG, ABCD1, AKR1E2, APOC2, SLC10A1, CYP2R1, CACNA1A, LSS, DHCR24, COQ8A, WDR87, GPBAR1, PNPLA6, AFG3L2, CD1E, CD1A, SETX, CD1B, ARSA, POLR3A, POLR3B, GJC2, CYP3A4,
DARS2, LMF1, ADSL, FDXR, SPG21, SCP2, CD1C, SREBF2, EIF2B2, APOA5, GALK1, AMACR, ATP8B1, DDHD2, NR0B2, FA2H, MYLIP, HSD11B1, PNPLA5, CD1D, ATP7B, REEP1, SLC2A1, GPIHBP1, ANGPTL3,
PTRHD1, ABCG1, OTC, ATL1, CYP2U1, SERAC1, SLC10A2, SPTBN2, PLP1, ELOVL1, CYP51A1, CRYAA, SUOX, MTHFR, CHIT1, COG1, SLC27A5, TMEM63A, SLC6A8, ASPA, ELOVL4, GCDH, CYP27B1, NYNRIN, ATXN10,
MMACHC, BFSP2, CP, DHRS9, STOM, AKR1C4, SLC51A, CYP11A1, UGT3A1, LCAT, ABCB4, HLCS, PHYH, APOC3, STAR, SOAT2, SCARB1, GATM, B4GALNT1, TMEM106B, SCAP, LYST, EIF2B4, ABCG4, HADHA,
PANK1, LIPG, ALB, NR1H3, BTD, CYP4V2, ZFYVE26, TTBK2, CD163, POLR3K, CRYBB2, KIF1A, APP, STARD3, HSD17B4, CLCN2, ATXN2, CETP, ANO10, HIKESHI, APOA2, SREBF1, EIF2B5, FDFT1, CLN6,
CRYBB1, GBE1, XCR1, GAMT, BCKDK, POLR1C, C9orf72, EIF2B3, LPA, STAP1, GJA3, DDC, ALDH3A2, STARD4, COQ2, SLC51B, SULT2A1, COG8, SLCO1B1, INSIG1, OSBP, SQLE, SNCA, ELOVL5, TUBB4A,
KCNC3, INS, CTSA, BFSP1, HMGCL, SERPING1, KIF5A, TMEM240, MSMO1, TBCK, DDHD1, SPART, REEP2, ABCC2, MLYCD, CYP24A1, ATXN1, MYO5B, PSAP, GCNT2, STARD6, PEX7, LIPC, ALDH5A1, TJP2,
L2HGDH, PLTP, CRYBB3, RNF220, AP5Z1, TPP1, HMGCS1, PEX16, NOP56, SORT1
